GO term: insulin processing
Species: Mus musculus
Database: Gene Ontology annotations
Description: The formation of mature insulin by proteolysis of the precursor preproinsulin. The signal sequence is first cleaved from preproinsulin to form proinsulin; proinsulin is then cleaved to release the C peptide, leaving the A and B chains of mature insulin linked by disulfide bridges.
Identifier: GO:0030070
Parent terms: is a peptide hormone processing; is a insulin metabolic process
Aspect: biological process
Evidence codes: IEA electronic annotation; IGI genetic interaction; IMP mutant phenotype; ISO sequence orthology; ISS sequence or structural similarity

Genes annotated directly (11):
- Cpe (carboxypeptidase E): acts upstream of or within, IMP (occurs in pancreas) PMID:7663508 | involved in, IMP PMID:9348219; ISO; IEA
- Ero1b (endoplasmic reticulum oxidoreductase 1 beta): acts upstream of or within, IMP PMID:20308425 | involved in, IMP PMID:20308425
- Hid1 (HID1 domain containing): acts upstream of or within, IMP PMID:27751232
- Hsp90b1 (heat shock protein 90, beta (Grp94), member 1): involved in, ISO PMID:30670477
- Ins2 (insulin II): involved in, IGI with Slc30a8 PMID:20424817; ISO PMID:35529069
- P4hb (prolyl 4-hydroxylase, beta polypeptide): involved in, IMP PMID:31184304
- Pcsk1 (proprotein convertase subtilisin/kexin type 1): involved in, IMP PMID:12136131; IEA; ISO
- Pcsk2 (proprotein convertase subtilisin/kexin type 2): involved in, IMP PMID:9452465; IEA; ISO
- Slc30a5 (solute carrier family 30 (zinc transporter), member 5): involved in, ISO PMID:11904301
- Slc30a8 (solute carrier family 30 (zinc transporter), member 8): involved in, IMP PMID:19542200; IMP PMID:19706465
- Yipf5 (Yip1 domain family, member 5): involved in, ISS; IEA; ISO
